Organism: Homo sapiens
Source: Enrichr library InterPro Domains 2019
Set type: genes whose proteins contain a domain or belong to a family
Resource: https://www.ebi.ac.uk/interpro/

Genes (10):
ERVK-10, ERVK-19, ERVK-21, ERVK-24, ERVK-5, ERVK-6, ERVK-7, ERVK-8, ERVK-9, HERVK_113

Set: Beta-retroviral matrix protein
